# PMC4118478 F1

Organism: Homo sapiens
Source: Enrichr library PFOCR Pathways 2023
Set type: genes read from a pathway figure of a published paper
Resource: https://pfocr.wikipathways.org/

Genes (9):
IRF9, JAK1, JAK2, MDM2, MTOR, STAT1, STAT2, TPO, TYK2

Study: PMC4118478
